# htr6

Organism: Homo sapiens
Source: Harmonizome dataset GeneRIF Biological Term Annotations
Set type: biological term
Association: gene-biological term associations from literature-supported statements describing functions of genes
Measurement: association by literature curation

5-hydroxytryptamine (serotonin) receptor 6, G protein-coupled. This gene encodes a protein that belongs to the seven-transmembrane G protein-coupled receptor family of proteins. The encoded protein couples with the Gs alpha subunit and stimulates adenylate cyclase to activate the cyclic AMP-dependent signaling pathway. This receptor is thought to regulate cholinergic neuronal transmission in the brain. Several antidepressants and antipsychotic drugs have a high affinity for this receptor. [provided by RefSeq, Aug 2013] (NCBI Entrez Gene Database, 3362)

Genes (5):
- TPH2 (tryptophan hydroxylase 2)
- TPH1 (tryptophan hydroxylase 1)
- HTR2A (5-hydroxytryptamine receptor 2A)
- HTR1A (5-hydroxytryptamine receptor 1A)
- HTR6 (5-hydroxytryptamine receptor 6)
